# dopamine uptake involved in synaptic transmission

Organism: Sus scrofa
Source: Gene Ontology annotations
Aspect: biological process
Evidence codes: IBA biological aspect of ancestor

The directed movement of dopamine into a presynaptic neuron or glial cell. In this context, dopamine is a catecholamine neurotransmitter and a metabolic precursor of noradrenaline and adrenaline.

Genes annotated directly (1):
- SLC6A2 (solute carrier family 6 member 2): involved in, IBA

Identifier: GO:0051583
Synonyms: dopamine import involved in synaptic transmission; dopamine reuptake involved in synaptic transmission
Parent terms: is a dopamine uptake; is a neurotransmitter reuptake; part of synaptic transmission, dopaminergic
